# Congenital absence of tibia

Organism: Homo sapiens
Source: DisGeNET, all sources
Class: Congenital Abnormality

Score 0.3 or more (1):
GLI3

Score below 0.1, mostly text-mined (6):
- THMA (Tibial hemimelia)
- EXT1 (exostosin glycosyltransferase 1)
- GLI2 (GLI family zinc finger 2)
- PITX1 (paired like homeodomain 1)
- SHH (sonic hedgehog signaling molecule)
- UCN2 (urocortin 2)

UMLS: C0265633
